PENTAERYTHRITOL TETRANITRATE
Homo sapiens, Probes & Drugs

Targets (7):
- ALDH1A1 (aldehyde dehydrogenase 1 family member A1): biochemical pActivity 5.8
- GUCY1A1 (guanylate cyclase 1 soluble subunit alpha 1): activator; drug target
- GUCY1A2 (guanylate cyclase 1 soluble subunit alpha 2): activator; drug target
- GUCY1B1 (guanylate cyclase 1 soluble subunit beta 1): activator; drug target
- GUCY1B2 (guanylate cyclase 1 soluble subunit beta 2 (pseudogene)): activator; drug target
- HBA1 (hemoglobin subunit alpha 1): agonist
- HBB (hemoglobin subunit beta): agonist
